Organism: Caenorhabditis elegans
Source: Gene Ontology annotations
Aspect: cellular component
Evidence codes: IBA biological aspect of ancestor; IDA direct assay

Genes annotated directly (2):
- cul-3 (Cullin family profile domain-containing protein;Cullin neddylation domain-containing protein;Cullin-3): part of, IDA PMID:16394099; IBA
- kel-8 (BACK domain-containing protein;BTB domain-containing protein;Kelch-like protein 8): part of, IDA PMID:16394099; IBA

Genes annotated directly: part of, IBA (11):
C53A5.11, C53A5.9, elb-1, F47D12.7, inso-1, ivns-1, kel-1, kel-10, kel-20, kel-3, spe-26

GO term: Cul3-RING ubiquitin ligase complex
A ubiquitin ligase complex in which a cullin from the Cul3 subfamily and a RING domain protein form the catalytic core; substrate specificity is conferred by a BTB-domain-containing protein.
Identifier: GO:0031463
Synonyms: BC3B complex; BCR3 complex; CDL3 complex; CRL3 complex; cullin-RING ligase 3
Parent terms: is a cullin-RING ubiquitin ligase complex
